Transcription factor: ZNF808 (zinc finger protein 808)
Species: Homo sapiens
Database: ChEA3, Enrichr query co-occurrence library
Content: the 300 genes that most often appear with the factor in gene lists submitted for enrichment analysis

Co-occurring genes (299):
EGR1 ZNF701 NCOA3 ZNF83 ZNF845 PXDN LCOR ZNF91 ZNF600 AURKB ZNF611 ZNF841 AHNAK ZNF468 ZNF28 ZNF528 PRKCSH HHAT ZNF320 ZNF160 HOOK1 BHLHE40 PDPK1 FAT1 ZNF585B
ZNF493 CHD6 ZNF506 HOOK2 MLF2 ZNF813 SORL1 GNPDA1 MYCBP2 TNS3 CDKN1A SERPINB8 EFNA2 HELZ ZNF43 PLEC ZNF141 ZNF816 CADPS2 ZNF577 LRIG1 ZNF432 TRANK1 C1D ZNF480
ZNF417 ZNF616 ZNF420 ZNF737 ZNF568 ZNF347 CHD9 FOS ZNF780B DNPEP ZFHX3 CPEB4 ZNF615 POLR1G ATRX ZNF765 SGK1 DDIT4 ABCB1 ZNF880 PREX1 THBS1 LPAR1 CXCL10 VPS13D
PKN1 ZNF331 ZNF875 ZNF525 PTP4A3 ZNF440 IFI6 ZNF844 TXNIP ETS1 SMIM29 AUTS2 OSER1 ADD3 MAN1A1 ZNF439 NELL2 FGFR1 CELSR1 ZNF234 ZNF486 IRS2 BCL6 ZNF253 ZNF136
IGF1R SMG1 ZNF117 ZNF606 TMT1A MGAT4A COLEC11 PCDHGA5 VPS13C KAT6B FGD4 NBEAL1 MELTF TNFAIP3 ZNF429 ZNF836 SEMA4B UTRN ARID5B DAAM1 ADCY9 PTPRJ TINAGL1 ZNF675 ZNF776
ZNF761 DDR2 PCDHB16 PRDM1 IGFBP3 VCAN MALAT1 ZNF700 GDF15 GADD45B RGS2 JUN ATP8A1 ADM FEM1C NEDD4L ZNF578 HSPA4L PITRM1 ZNF227 ZNF37A FLNB PGF PIK3R1 ZNF608
FRMD4A TRAF3 KLF4 SEMA3C PRICKLE1 FKBP5 IFIT3 ZNF649 MDM4 TET2 OAS3 MYADM ANKRD36 ATOSA ZNF404 VPS13B LDLRAD4 TUBA4A KMT2C HOOK3 PTPRG NDRG1 SYNJ2 ZNF224 RESF1
ARHGAP42 ZNF431 ZNF100 PLPPR3 PIGU SELENOP ZNF529 SAMD9 CBFA2T2 ECE1 ZFP28 ARHGEF3 SACS SGK3 AKAP9 HERC5 NAPSA TMCC3 DUSP6 LMO7 CEMIP2 ZNF283 ZNF614 AHNAK2 DMXL1
NOTCH1 FZD9 SIPA1L3 UBASH3B ZNF350 ZNF772 BLTP1 ZNF850 SULF2 TNIK ZNF292 CDK6 FRY WNK1 PPFIBP1 TACC1 MAML2 DPYSL2 SLFN5 DOCK9 ASAP1 ZNF551 ZNF573 ZNF470 ZNF415
ID3 NAV2 SHANK2 RORA XK FOXO3 PCDH9 TRPS1 MX1 LNPEP DPYSL3 RNF125 ZNF585A ZNF567 ZNF570 BTG2 ZFP14 TRAK1 SRGAP1 ID2 BRWD1 CRIM1 BIRC6 PCSK5 CXCL8
ZNF550 ZNF418 N4BP2 TRAPPC9 ATXN7L1 JAG1 TGFBR3 XYLT1 ZNF260 MKI67 DUSP4 HUWE1 BPTF ENC1 ROBO1 NEURL1 IFIT1 KMT2A AGAP1 RALGAPA2 FNBP1L CCN1 VSIG2 RERE PNISR
CACNA1A SESN2 FRYL TMTC1 CD109 ARRDC3 KLHL24 ZNF571 ZNF763 ZNF345 TNS1 PAG1 FOXP1 PRKX TRPM2 ZNF607 ZNF329 ZNF544 CMIP ABCA1 ITPR2 PEG10 DLEC1 KANK1
